developmental and epileptic encephalopathy 6B
Xenopus tropicalis, Alliance of Genome Resources disease annotations

A developmental and epileptic encephalopathy characterized by early-infantile seizure onset, profoundly impaired intellectual development, and a hyperkinetic movement disorder that has material basis in heterozygous mutation in the SCN1A gene on chromosome 2q24.

Identifier: DOID:0070379
Synonyms: DEE6B; developmental and epileptic encephalopathy 6B, non-Dravet
Parent terms: is a autosomal dominant disease; is a developmental and epileptic encephalopathy
Evidence codes: IEA electronic annotation

Associated genes (1):
- scn1a (sodium channel, voltage gated, type I alpha subunit): implicated via orthology, IEA based on SCN1A (Hsa)
